GO term: positive regulation of apoptotic process involved in development
Species: Caenorhabditis elegans
Database: Gene Ontology annotations
Description: Any process that activates or increases the frequency, rate or extent of apoptotic process involved in development.
Identifier: GO:1904747
Synonyms: positive regulation of apoptotic cell death involved in anatomical structure development; positive regulation of apoptotic cell death involved in development of an anatomical structure; positive regulation of apoptotic process involved in anatomical structure development; positive regulation of apoptotic process involved in development of an anatomical structure; positive regulation of apoptotic programmed cell death involved in anatomical structure development; positive regulation of apoptotic programmed cell death involved in development of an anatomical structure
Parent terms: is a positive regulation of apoptotic process; is a positive regulation of developmental process; is a regulation of apoptotic process involved in development
Regulates: positively regulates apoptotic process involved in development
Aspect: biological process
Evidence codes: IEA electronic annotation; IGI genetic interaction; IMP mutant phenotype

Genes annotated directly (14):
- eya-1 (Protein phosphatase eya-1): involved in, IMP (happens during neuron development; results in development of M4 neuron; happens during neuron development; results in development of I1 neuron) PMID:20713707
- csp-1 (Caspase A subunit p16): involved in, IGI with csp-3, csp-2, ced-6, ced-3 PMID:23505386; IGI with csp-3, csp-2, ced-7, ced-3 PMID:23505386; IGI with csp-3, csp-2, ced-3 PMID:23505386; IGI with ced-4 PMID:23505386; 6 more
- ced-7 (ABC transporter ced-7;ABC transporter domain-containing protein): involved in, IGI with csp-1, csp-3, csp-2, ced-3 PMID:23505386; IGI with csp-1, ced-3 PMID:23505386; IMP PMID:23505386
- egl-1 (Programmed cell death activator egl-1): involved in, IGI with ced-1 PMID:23505386
- ced-3 (Cell death protein 3 subunit p17): involved in, IGI with csp-1 PMID:23505386; IGI with csp-1, csp-3, csp-2 PMID:23505386; IGI with csp-1, csp-3, csp-2, ced-6 PMID:23505386; IGI with csp-1, csp-3, csp-2, ced-7 PMID:23505386; 6 more
- csp-3 (Non-catalytic caspase homolog csp-3): involved in, IGI with csp-1, csp-2, ced-6, ced-3 PMID:23505386; IGI with csp-1, csp-2, ced-7, ced-3 PMID:23505386; IGI with csp-1, csp-2, ced-3 PMID:23505386; IEA
- ced-6 (Cell death protein 6): involved in, IGI with csp-1, csp-3, csp-2, ced-3 PMID:23505386; IMP PMID:23505386
- ceh-34 (Homeobox protein ceh-34): involved in, IMP (happens during neuron development; results in development of M4 neuron; happens during neuron development; results in development of I1 neuron) PMID:20713707
- ced-1 (Cell death abnormality protein 1): involved in, IGI with csp-1, ced-3 PMID:23505386; IGI with csp-1, csp-2, ced-3 PMID:23505386; IGI with csp-1, egl-1, ced-4, ced-3 PMID:23505386; IMP PMID:23505386
- csp-2 (Putative inactive caspase subunit p14): involved in, IGI with csp-1, csp-3, ced-6, ced-3 PMID:23505386; IGI with csp-1, csp-3, ced-7, ced-3 PMID:23505386; IGI with csp-1, csp-3, ced-3 PMID:23505386; IGI with csp-1, ced-3, ced-1 PMID:23505386; 2 more
- dre-1 (F-box domain-containing protein;F-box protein dre-1): involved in, IGI with blmp-1 PMID:34541605; IMP PMID:34541605
- ced-4 (Cell death protein 4): involved in, IGI with csp-1 PMID:23505386; IGI with ced-1 PMID:23505386; IMP PMID:23505386
- blmp-1 (B lymphocyte-induced maturation protein 1 homolog): involved in, IMP PMID:34541605
- vha-12 (V-type proton ATPase subunit B 1): involved in, IMP PMID:22426883
